Gene set: Grade I Astrocytoma
Species: Homo sapiens
Database: Enrichr library DisGeNET
Set type: genes associated with a disease
Resource: https://www.disgenet.org

Genes (31):
MMP3, KRAS, HGF, NOTCH1, IDH1, HEY1, ACVR1, MET, PTPN11, HEY2, EGFR, LATS2, DLL3, BRAF, RASSF10, NF1, ESR1, NDRG1, TLE2, AR, NOTCH2, NTRK2, GOLPH3, MMP9, LATS1,
TP53, HIF1A, KIAA1549, ESR2, FGFR1, NCOA3
